PC(20:4(5Z,8Z,11Z,14Z)/20:3(8Z,11Z,14Z))
Homo sapiens, Harmonizome dataset HMDB Metabolites of Enzymes

Link: http://www.hmdb.ca/metabolites/HMDB08442
Set type: metabolite
Association: protein-metabolite associations by manual literature curation
Measurement: association by literature curation

Genes (77):
PLA2G3, ATP11A, PLA2G15, ATP9A, ATP8B1, PLSCR3, LRAT, PEBP4, MOGAT2, PLA2G2E, PITPNM1, PLSCR4, ATP11C, PLA2G12A, CLC, ATP8B4, CHKA, PITPNM2, LPCAT3, CHPT1, SGMS1, CEPT1, PLA2G2F, ATP10B, PLD1,
PLD4, PLCD3, PLA2G2C, ARFGAP1, PLA2G5, PLA2G6, PCYT1B, PLA2G10, PCYT1A, PLA2G12B, PITPNA, ATP10A, PLA2G4B, PLA2G4D, LYPLA1, ATP11B, PLA2G4F, PLD6, PNPLA6, ATP10D, LPCAT2, ATP8A1, ATP8A2, SGMS2, PLA2G1B,
PLTP, PCTP, LPCAT1, ABCB4, PLA2G2A, BDH1, PEMT, PITPNB, PEBP1, PLSCR1, APOA5, PLA2G4E, PLSCR2, PLSCR5, LCAT, ATP8B2, PITPNM3, PLD3, ATP8B3, PLB1, PLA2G4A, PTDSS1, PLA2G2D, SCGB1A1, LYPLA2,
PLA2G4C, PLD2
